Trichohepatoneurodevelopmental Syndrome
Homo sapiens, Rat Genome Database disease ontology annotations

Identifier: DOID:9007682
Synonyms: CCDC47-RELATED CONDITION; global developmental delay with dysmorphic features, liver dysfunction, pruritus, and woolly hair; THNS
Parent terms: is a syndrome; is a liver disease; is a hair disease; is a Neurodevelopmental Disorders; is a Pruritus
Evidence codes: IAGP association of genotype and phenotype

Genes annotated directly (1):
- CCDC47 (coiled-coil domain containing 47): IAGP from ClinVar; IAGP from OMIM; IAGP from ClinVar PMID:25741868; 1 more
